Organism: Homo sapiens
Source: Orphanet rare diseases and associated genes

Associated genes (1):
- PLP1 (proteolipid protein 1): disease-causing germline mutation(s), PMID:26125040

Disease: Hypomyelination of early myelinating structures
A rare genetic neurological disorder characterized by hypomyelination of early myelinating structures such as the brainstem, cerebellar white matter, optic radiation, and periventricular white matter, while structures acquiring myelin later are better myelinated. Patients present in infancy with nystagmus, developmental delay, and progressive ataxic-spastic or ataxic syndrome. Cognitive functions are normal or only mildly impaired.
Identifier: ORPHA:599376
Parent terms: is a Leukodystrophy; is a Hereditary ataxia; is a Rare syndromic intellectual disability without multiple congenital anomalies/dysmorphic syndrome
